# chronic obstructive pulmonary disease

Organism: Homo sapiens
Source: Alliance of Genome Resources disease annotations
Evidence codes: IAGP association of genotype and phenotype; IDA direct assay; IEA electronic annotation; IEP expression pattern; IMP mutant phenotype

An obstructive lung disease that is a chronic and progressive disorder of small airways in the lungs and that is characterized by irreversible airflow obstruction, typically identified by reductions in quantitative spirometric indices, induced forced expiratory volume at 1 second (FEV1) and the ratio of FEV1 to forced vital capacity (less than 0.7 is diagnostic of COPD). Lung volume is increased and pulmonary hypertension may occur. The pathologic changes result in the disruption of the airflow in the bronchial airways. Signs and symptoms include shortness of breath, wheezing, productive cough and chest tightness. COPD is a consequence (an end result) of chronic bronchitis, emphysema or both.

Associated genes (203):
- CCN2: marker via orthology, IEA based on Ccn2 (Rno)
- PLAUR: marker via orthology, IEA based on Plaur (Rno)
- IL27: implicated, IAGP PMID:18554158
- IL12B: implicated, IAGP PMID:19279357
- CHIT1: implicated, IDA PMID:26372680; IDA PMID:32184111 | marker, IEP PMID:19491341; IEP PMID:20042671; IEP PMID:31413557
- CTSS: marker, IEP PMID:27994288 | implicated, IAGP PMID:29976774
- DEFB1: implicated, IAGP PMID:15569478; IAGP PMID:11829455
- IL18: marker, IEP PMID:19208460; IEP PMID:20026745
- ADIPOQ: marker, IEP PMID:21179920; IEP PMID:22207678
- STAT4: marker via orthology, IEA based on Stat4 (Rno)
- SERPINE2: implicated, IAGP PMID:16358219; IAGP PMID:17446335; IAGP PMID:19949669; 2 more
- TNS1 (tensin 1): marker, IEP PMID:31831813 | implicated, IAGP PMID:21965014
- SELP: marker, IEP PMID:20646456
- TLR4: marker, IEP PMID:19080469; IEP PMID:28536249 | implicated, IAGP PMID:20169003
- GRIN2B: implicated, IAGP PMID:28900078
- CMA1: marker, IEP PMID:18783610
- EPHX1: implicated, IAGP PMID:18811882; IAGP PMID:9288046
- TNF: marker, IEP PMID:20500811; IEP PMID:8564092 | implicated, IAGP PMID:20299531; IAGP PMID:11179116; IAGP PMID:20352242; 1 more
- C3: marker, IEP PMID:17975205
- BCL2L1: marker, IEP PMID:22686245
- SERPINA1: implicated, IAGP PMID:20298391
- ACE: implicated, IAGP PMID:20156752; IMP PMID:19493329; IMP PMID:20096799
- F2RL1: implicated, IMP PMID:21245013
- CD40: marker, IEP PMID:20699612
- CHI3L1 (chitinase 3 like 1): marker, IEP PMID:20656949; IEP PMID:31413557
- IL12RB2: implicated, IAGP PMID:35923356
- GSTM1: implicated, IAGP PMID:19664521; IAGP PMID:9187680; IAGP PMID:15038404; 1 more | marker, IEP PMID:16919984
- NTF3: marker, IEP PMID:15843147
- TMEM18: implicated, IAGP PMID:27118560
- IREB2: marker, IEP PMID:19800047 | implicated, IAGP PMID:22914670; IAGP PMID:25565795; IAGP PMID:28474623; 3 more | implicated via orthology, IEA based on Ireb2 (Rno)
- HSPA4: marker, IEP PMID:19350847
- DDIT3: marker via orthology, IEA based on Ddit3 (Rno)
- SOX5: implicated, IAGP PMID:24876173
- NR3C1: marker, IEP PMID:20450542 | implicated, IDA PMID:9926163
- SFTPB: implicated, IAGP PMID:15315329; IAGP PMID:11589345; IAGP PMID:18550614; 1 more
- GSTP1: marker, IEP PMID:16919984 | implicated, IAGP PMID:20467983; IAGP PMID:17532303
- CYP1A2: implicated, IAGP PMID:20080081
- VEGFA: marker via orthology, IEA based on Vegfa (Rno) | marker, IEP PMID:15681497
- KDR: marker, IEP PMID:15681497
- CCL8: marker, IEP PMID:20970515
- SFTPA1: marker, IEP PMID:19367700 | implicated, IAGP PMID:19797132; IAGP PMID:11589345
- F2: marker, IEP PMID:21660493
- CLCA1: marker, IEP PMID:17637221 | implicated, IAGP PMID:14985398
- MUC1: marker, IEP PMID:21474912
- SMPD3 (sphingomyelin phosphodiesterase 3): marker via orthology, IEA based on Smpd3 (Rno)
- MUC5B: marker, IEP PMID:18776153
- CST3: marker, IEP PMID:27994288
- BNIP3: marker via orthology, IEA based on Bnip3 (Rno)
- SFTPD: implicated, IDA PMID:18310480; IAGP PMID:19797132; IAGP PMID:20448057 | marker, IEP PMID:20075511
- HLA-DPB1: implicated, IAGP PMID:21423603
- CHRM3: implicated, IMP PMID:19281093
- IL18BP (interleukin 18 binding protein): marker, IEP PMID:20026745
- NOD1: marker, IEP PMID:28536249
- SLC22A4: marker via orthology, IEA based on Slc22a4 (Rno)
- MUC5AC: marker, IEP PMID:19723147; IEP PMID:17637221 | implicated via orthology, IEA based on Muc5ac (Rno)
- ICAM1: marker via orthology, IEA based on Icam1 (Rno) | marker, IEP PMID:20395558
- SERPINA3: implicated, IAGP PMID:8244391; IAGP PMID:10849024 | marker, IEP PMID:17261175
- ANG: marker, IEP PMID:21916917
- ADRB1: implicated, IMP PMID:11527135
- IL5: marker, IEP PMID:20858153
- IL13RA1: implicated, IAGP PMID:19796199
- MAPT: implicated, IAGP PMID:29335020
- CCL2: marker, IEP PMID:20497022
- CD14: marker, IEP PMID:19010986
- STAT1: marker via orthology, IEA based on Stat4 (Rno)
- MIR210: marker, IEP PMID:27906445; IEP PMID:28745794
- GC: implicated, IAGP PMID:9517617; IAGP PMID:24735339; IAGP PMID:32546996; 8 more | marker, IEP PMID:30259785
- CASP8: marker via orthology, IEA based on Casp8 (Rno)
- CCL17: marker, IEP PMID:18684970
- ADCY2: implicated, IAGP PMID:22461431
- LBP: marker, IEP PMID:11514694; IEP PMID:19010986; IEP PMID:8795671
- HSPA1A: implicated, IAGP PMID:30641209
- IL1B: implicated, IAGP PMID:15766560; IAGP PMID:18579366
- HTR4: implicated via orthology, IEA based on Htr4 (Mmu) | implicated, IAGP PMID:24286382; IAGP PMID:21965014
- MPO: marker via orthology, IEA based on Mpo (Rno) | marker, IEP PMID:10917466
- PTGER2: implicated, IAGP PMID:33545665
- IL6: marker, IEP PMID:20819268
- CXCR3 (C-X-C motif chemokine receptor 3): marker, IEP PMID:19017998; IEP PMID:19218194
- SOD3: implicated, IAGP PMID:16399992
- CCL5: marker, IEP PMID:19703829
- GSDMB: marker, IEP PMID:37462807
- LEPR: implicated, IAGP PMID:19196818 | marker, IEP PMID:19196818
- IL13: marker, IEP PMID:14582911 | implicated, IAGP PMID:19995275; IAGP PMID:19796199; IAGP PMID:15308043
- EGFR: marker, IEP PMID:16393673 | marker via orthology, IEA based on Egfr (Rno)
- CCR3: marker, IEP PMID:19017998
- CSF2: marker, IEP PMID:19213775
- CFTR: implicated, IAGP PMID:18652532; IAGP PMID:10767489; IAGP PMID:15463907
- RTEL1: implicated, IAGP PMID:28360516
- PTGS2: implicated, IAGP PMID:21655952; IAGP PMID:33545665 | marker, IEP PMID:15949313
- SERPINE1: marker via orthology, IEA based on Serpine1 (Rno) | marker, IEP PMID:11929177
- CD80: marker, IEP PMID:19729666
- NQO1: marker via orthology, IEA based on Nqo1 (Rno) | implicated, IAGP PMID:19705749
- CXCL5: marker, IEP PMID:12857718
- CD86: implicated, IAGP PMID:20732370 | marker, IEP PMID:19729666
- COL1A1: marker, IEP PMID:15469929
- MAPK8: marker, IEP PMID:20699612
- CHRNA3: implicated, IAGP PMID:28474623; IAGP PMID:26751916; IAGP PMID:22441734; 4 more
- CASP3: marker via orthology, IEA based on Casp3 (Rno)
- HDAC2: marker via orthology, IEA based on Hdac2 (Rno)
- CYP2E1: implicated, IAGP PMID:17442289; IAGP PMID:14593914
- XRCC5: implicated, IAGP PMID:22027142; IAGP PMID:20463177
- HHIP: implicated, IAGP PMID:19996190; IAGP PMID:25928290; IAGP PMID:23299987
- IL17F: marker, IEP PMID:21477350; IEP PMID:25844618 | marker via orthology, IEA based on Il17f (Rno)
- CRHR1: implicated, IAGP PMID:19210659
- CCR5: marker, IEP PMID:19229703
- LRP1B: implicated, IAGP PMID:28522810
- IL5RA: marker, IEP PMID:15286446
- IL33R: marker, IEP PMID:19927353
- SFTPC (surfactant protein C): implicated, IAGP PMID:18038590
- KEAP1: implicated, IAGP PMID:30641209
- PRNP: implicated, IAGP PMID:30641209
- C5AR1: marker, IEP PMID:19926870
- ADRB2: implicated, IAGP PMID:18667995; IAGP PMID:19747908; IAGP PMID:20525719; 3 more | marker, IEP PMID:19080468
- PID1: marker, IEP PMID:24737086 | implicated, IAGP PMID:24737086
- NTRK1 (neurotrophic receptor tyrosine kinase 1): marker, IEP PMID:21429417
- NOD2: implicated, IAGP PMID:21943069
- HMOX1: implicated, IAGP PMID:17254481; IAGP PMID:17203192; IAGP | marker via orthology, IEA based on Hmox1 (Rno)
- CYP27B1: implicated, IAGP PMID:39583968
- TGFB1: implicated via orthology, IEA based on Tgfb1 (Rno) | implicated, IAGP PMID:20193474 | marker, IEP PMID:19186046
- IL16 (interleukin 16): marker, IEP PMID:20079227
- ELN (elastin): implicated, IAGP PMID:16081882
- CHRNA5: implicated, IAGP PMID:29993116; IAGP PMID:33419953; IAGP PMID:28474623
- TIMP1: marker via orthology, IEA based on Timp1 (Rno)
- NOS1 (nitric oxide synthase 1): marker, IEP PMID:12816735; IEP PMID:19797159
- FAS (Fas cell surface death receptor): marker via orthology, IEA based on Fas (Rno)
- CXCL9 (C-X-C motif chemokine ligand 9): marker, IEP PMID:17925429; IEP PMID:19229703
- LEP: marker, IEP PMID:20021311; IEP PMID:21367591 | implicated, IAGP PMID:20854423
- PDE4D: implicated, IAGP PMID:17016624
- ADAM33: implicated, IAGP PMID:20003279; IAGP PMID:19284602
- MMP9: implicated, IAGP PMID:20160424; IAGP PMID:18619044 | marker, IEP PMID:19411568 | marker via orthology, IEA based on Mmp9 (Rno)
- EDN1: implicated, IAGP PMID:20707291 | marker, IEP PMID:10445603
- HTR2A: implicated, IAGP PMID:28900078
- TNFRSF1B: marker, IEP PMID:21037022
- GSTT1: implicated, IAGP PMID:20402821; IAGP PMID:15928955; IAGP PMID:19664521
- FTO: implicated, IAGP PMID:27118560
- CASP12: marker via orthology, IEA based on Casp12 (Rno)
- HBB: marker, IEP PMID:20836851
- SLPI: marker via orthology, IEA based on Slpi (Rno)
- CXCL1: marker, IEP PMID:20858153
- NOS2: marker, IEP PMID:12797490 | implicated via orthology, IEA based on Nos2 (Rno)
- MCAM: marker, IEP PMID:23649916
- IL9: marker, IEP PMID:15303135
- MIR126: marker, IEP PMID:36522710
- PON1: marker, IEP PMID:16380766
- SMAD4: marker via orthology, IEA based on Smad4 (Rno)
- CCL7: marker, IEP PMID:21327296
- FLT1: marker, IEP PMID:15681497
- FKBP5: implicated, IAGP PMID:31022961
- NAT2: implicated, IAGP PMID:12884528; IAGP PMID:17442289
- C5: marker, IEP PMID:20500690
- BDKRB2: implicated, IAGP PMID:16600946
- BAMBI: marker, IEP PMID:27549738
- CTLA4: marker, IEP PMID:21129004 | implicated, IAGP PMID:20732370; IAGP PMID:19386687
- IL10: marker via orthology, IEA based on Il10 (Rno)
- HYKK: implicated, IAGP PMID:23299987
- MAP2K4: marker, IEP PMID:20699612
- NFE2L2: marker via orthology, IEA based on Nfe2l2 (Rno) | implicated, IAGP PMID:30641209
- FAM13A: implicated, IAGP PMID:25928290; IAGP PMID:23299987; IAGP PMID:26310313; 2 more
- TRPA1: implicated, IAGP PMID:33567636
- PTGDR2: marker, IEP PMID:31572551
- CCL4 (C-C motif chemokine ligand 4): marker, IEP PMID:17868461; IEP PMID:11475557
- GLCCI1: implicated, IAGP PMID:28186150
- CXCL11: marker, IEP PMID:17925429
- ABCC1: implicated, IAGP PMID:20487524 | marker, IEP PMID:12930913
- GZMB: marker, IEP PMID:20540777
- MMP1: marker via orthology, IEA based on Mmp1 (Rno)
- SLC6A4: implicated, IAGP PMID:20981038
- IL15: marker, IEP PMID:11742275
- CSMD1: implicated, IAGP PMID:24876173
- GZMA: marker, IEP PMID:20047264
- CYP1A1: implicated, IAGP PMID:19507017; IAGP PMID:20080081; IAGP PMID:15928955
- CRP: marker, IEP PMID:21506665; IEP PMID:21468168
- AGER: marker, IEP PMID:20133931
- CCL1: implicated, IAGP PMID:16864713
- CYP2R1: implicated, IAGP PMID:39583968
- IL1RN: implicated, IAGP PMID:18579366 | marker, IEP PMID:19291375
- SLC22A5: marker via orthology, IEA based on Slc22a5 (Rno)
- PPARGC1A: marker, IEP PMID:20732852
- TNFRSF1A: marker, IEP PMID:19643942
- GSR: implicated, IAGP PMID:30641209
- IL17A: marker via orthology, IEA based on Il17a (Rno) | marker, IEP PMID:19604272; IEP PMID:21477350; IEP PMID:25844618
- GRIK5: implicated, IAGP PMID:28900078
- CXCR2: marker, IEP PMID:12857718
- CCL11 (C-C motif chemokine ligand 11): marker, IEP PMID:19925666; IEP PMID:11991282
- CAT: marker, IEP PMID:20080081
- CCL22: marker, IEP PMID:18684970
- POLR2A (RNA polymerase II subunit A): implicated, IAGP PMID:24926854
- CHRNA7: implicated, IAGP PMID:25407004
- ADAM9: marker, IEP PMID:36522710
- FAIM2: marker via orthology, IEA based on Faim2 (Rno)
- HDAC8: marker, IEP PMID:15888697
- EGR1: marker, IEP PMID:15469929
- CYBA: implicated, IAGP PMID:20080081; IAGP PMID:19567155
- GSTCD: marker, IEP PMID:37609638 | implicated, IAGP PMID:21965014
- MBL2: implicated, IAGP PMID:20688922 | marker, IEP PMID:19411612
- CD28: marker, IEP PMID:18057064; IEP PMID:19220836
- CXCL10 (C-X-C motif chemokine ligand 10): marker, IEP PMID:17925429
- HP: marker, IEP PMID:21471098
- ERBB3: marker via orthology, IEA based on Erbb3 (Rno)
- LRRC32: marker, IEP PMID:35780120
- FASLG: marker via orthology, IEA based on Faslg (Rno)
- RORA: marker, IEP PMID:31572551 | implicated, IAGP PMID:24943193
- PLAU: marker, IEP PMID:20624254 | implicated via orthology, IEA based on Plau (Rno)

Shown not to apply (15):
- ADAM33 : not implicated, IAGP PMID:20156753
- ADRB2 : not implicated, IAGP PMID:19293197
- CHIT1 : not marker, IEP PMID:36497025
- CYP1A1 : not implicated, IAGP PMID:18389617
- DEFB1 : not implicated, IAGP PMID:16700921
- EPHX1 : not implicated, IAGP PMID:20932192; IAGP PMID:17564249; IAGP PMID:18614560
- GC : not implicated, IAGP PMID:19996341
- GSTCD : not implicated, IAGP PMID:24286382
- GSTP1 : not implicated, IAGP PMID:17439673
- HSPA4 : not marker, IEP PMID:22140545
- IL13 : not implicated, IAGP PMID:15820084
- IL1B : not implicated, IAGP PMID:18364273; IAGP PMID:17380888
- IL1RN : not implicated, IAGP PMID:18364273
- TGFB1 : not implicated, IAGP PMID:19186046
- TNF : not implicated, IAGP PMID:15820084

Further genes annotated to more specific terms (21):
ALB, BLOC1S6, CLPTM1L, CSF3, EDNRA, ELANE, FGA, FSTL1, FUT8, GCLC, GSTM3, INS, ITGB6, JUN, KL, MMP2, MUS81, NFKBIA, PTMA, SMO, SPINK5

Identifier: DOID:3083
Synonyms: Chronic Airflow Obstruction; Chronic Airflow Obstructions; Chronic Obstructive Airway Disease; Chronic Obstructive Lung Disease; COAD; COLD
Parent terms: is a obstructive lung disease
Child terms with annotated genes: pulmonary emphysema (48)
